# GOBP_POSITIVE_REGULATION_OF_ASTROCYTE_DIFFERENTIATION

Organism: Homo sapiens
Source: MSigDB 2026.2.Hs, GO biological process

positive regulation of astrocyte differentiation

Members (10):
BIN1, BMP2, CLCF1, HES1, ID2, MAG, MIR142, NOTCH1, SERPINE2, TTBK1

Exact source: GO:0048711
